Organism: Homo sapiens
Source: miEAA, NPInter precursor

microRNAs (1):
- hsa-mir-29c

microRNA set: ASXL1
